# hsa-miR-130a-3p

Organism: Homo sapiens
Source: ENCORI (starBase), predicted sites supported by Argonaute CLIP-seq

Targets (2243):
AAK1, AASDHPPT, ABCA1, ABCC5, ABCD3, ABCE1, ABCF2, ABHD10, ABHD12, ABHD17B, ABHD2, ABHD3, ABI2, ABL1, ABL2, ABLIM1, ABRAXAS2, AC004922.1, AC010463.1, AC012213.5, AC018809.3, AC027644.4, AC068946.2, AC079594.1, AC118553.2,
AC124312.1, AC132217.2, AC136475.9, ACADSB, ACBD3, ACBD5, ACD, ACSL1, ACSL3, ACSL4, ACTL6A, ACVR1, ACVR2B, ADAM23, ADAM9, ADAR, ADARB1, ADCY1, ADCY2, ADCY9, ADGRB3, ADGRF5, ADGRL1, ADH5, ADIPOR2,
ADNP2, ADPRH, ADRA2A, AFAP1L1, AFF1, AFF4, AFG3L2, AGFG1, AGO1, AGO4, AGPAT3, AGRN, AHDC1, AHR, AHRR, AIDA, AJUBA, AK2, AK4, AKAP1, AKAP11, AKAP9, AKIRIN2, AKTIP, AL033529.1,
AL035461.3, AL049844.1, AL121758.1, AL135905.2, AL136295.5, AL358113.1, AL451062.2, AL591806.2, ALCAM, ALDH3A2, ALG13, ALKBH5, ALPP, AMER1, AMIGO1, AMMECR1, AMOTL1, AMOTL2, AMPD3, ANAPC15, ANGEL2, ANKFY1, ANKIB1, ANKLE2, ANKRD12,
ANKRD13C, ANKRD28, ANKRD29, ANKRD50, ANKRD52, ANKRD54, ANO6, ANTXR2, ANXA4, AP1G1, AP1S3, AP3M1, AP3M2, AP4E1, APCDD1, APH1A, APMAP, APPL1, AQP1, AR, ARAP2, ARCN1, ARF4, ARHGAP1, ARHGAP12,
ARHGAP24, ARHGAP31, ARHGAP35, ARHGAP42, ARHGAP5, ARHGEF12, ARHGEF17, ARHGEF26, ARID3A, ARID4A, ARID4B, ARK2C, ARK2N, ARL1, ARL13B, ARL4A, ARL6IP1, ARL8B, ARLN, ARMC5, ARMH3, ARPC1A, ARPC5L, ARPP19, ARRB1,
ARRDC3, ASAP1, ASAP2, ASB1, ASB6, ASF1A, ASH1L, ASIC1, ASPH, ATG101, ATG14, ATG16L1, ATG2A, ATG2B, ATG4D, ATG9A, ATL3, ATM, ATMIN, ATP11A, ATP11B, ATP13A3, ATP2A2, ATP2B1, ATP2B2,
ATP2C1, ATP5MJ, ATP5PB, ATP6AP2, ATP6V0A1, ATP6V0B, ATP6V0D1, ATP6V0E1, ATP6V1B2, ATP6V1C1, ATP6V1D, ATP8A1, ATRAID, ATRN, ATXN1, ATXN2, ATXN3, ATXN7L1, AXIN2, AXL, AZIN1, B2M, B3GAT3, B4GALT2, B4GALT5,
B4GALT6, BABAM1, BACE1, BAG3, BAG5, BAHD1, BAK1, BAMBI, BASP1, BAZ1A, BAZ2A, BBS7, BBX, BCAP29, BCAS1, BCCIP, BCL11A, BCL11B, BCL2L11, BCL2L13, BCL2L2, BCL2L2-PABPN1, BCL7A, BCL9L, BECN1,
BEND4, BEX3, BHLHE40, BHLHE41, BICD2, BIRC5, BLCAP, BMP6, BMPR2, BNC2, BRK1, BRMS1L, BROX, BRWD1, BRWD3, BTBD10, BTBD3, BTBD7, BTF3L4, BTG1, BTG3, BUB3, BUD23, C11orf24, C12orf75,
C12orf76, C19orf12, C19orf53, C1D, C1GALT1, C1orf116, C1orf198, C1S, C22orf39, C2orf68, C3orf38, C5, C5orf24, C6orf62, CA12, CAAP1, CABLES1, CACUL1, CADM1, CADM2, CALD1, CALM1, CALM2, CALU, CAMK2D,
CAMK2N1, CAMK2N2, CAMSAP2, CAND1, CANX, CAP1, CAPRIN1, CAPRIN2, CAPZB, CARHSP1, CASP8, CAV2, CAVIN1, CBFB, CBX1, CBX5, CBX6, CBX7, CBY1, CC2D1B, CCDC126, CCDC137, CCDC3, CCDC32, CCDC6,
CCDC71L, CCDC88A, CCN1, CCNA2, CCND2, CCND3, CCNG2, CCNI, CCNY, CCP110, CCSAP, CCT6A, CD151, CD164, CD276, CD2AP, CD302, CD44, CD69, CD93, CDAN1, CDC14A, CDC37L1, CDC42, CDC42BPB,
CDC42EP4, CDC42SE2, CDC50A, CDC73, CDCA7L, CDH13, CDK19, CDK2, CDK2AP2, CDK5R1, CDK6, CDK8, CDKN1A, CDS1, CDV3, CDYL, CEBPG, CELF2, CELSR2, CEMIP, CEMIP2, CENPQ, CENPX, CEP120, CEP164,
CEP350, CEP44, CEP55, CEP57, CEP97, CERCAM, CERS6, CFL2, CHD1, CHD2, CHD5, CHD7, CHD9, CHERP, CHIC1, CHMP1B, CHMP3, CHMP7, CHRAC1, CHRM2, CHTOP, CHUK, CHURC1, CIAO1, CIP2A,
CIT, CKAP2, CKAP5, CLCN3, CLCN4, CLCN5, CLCN6, CLDN1, CLDND1, CLIC4, CLIP1, CLIP4, CLN6, CLOCK, CLSTN3, CLTC, CLU, CLUH, CMKLR1, CMPK1, CMTM3, CMTM6, CMTR1, CMYA5, CNIH1,
CNIH4, CNNM3, CNOT1, CNOT12, CNOT2, CNOT4, CNOT6, CNOT6L, CNOT7, CNPY3, CNR1, CNTNAP2, COG5, COL18A1, COL4A1, COL4A2, COL6A1, COLGALT1, COMMD6, COQ9, CORO1A, COX10, COX18, COX20, COX5B,
COX7A2L, CPA4, CPD, CPEB2, CPEB4, CPOX, CPPED1, CPS1, CPSF6, CR2, CRAMP1, CREB1, CREB3L2, CREB5, CREBZF, CRELD1, CRIM1, CRKL, CRLS1, CRTC3, CRY1, CRY2, CRYBG3, CSDE1, CSF1,
CSGALNACT1, CSK, CSNK1A1, CSNK1G1, CSNK2A1, CSRNP1, CSRNP3, CSTB, CTDSP1, CTDSPL, CTSA, CTSB, CUL3, CUL5, CUX1, CX3CL1, CXCL12, CXCL6, CYB561, CYB561A3, CYB5R4, CYBRD1, CYLD, CYP20A1, CYTH1,
CYTH3, CZIB, DAAM1, DAB2, DAD1, DAPK1, DARS1, DAZAP2, DCAF10, DCAF8, DCBLD2, DCP1A, DCP2, DCTN4, DCUN1D1, DCUN1D3, DCUN1D4, DDAH1, DDI2, DDN, DDX17, DDX3X, DDX3Y, DDX46, DDX5,
DDX54, DDX6, DEDD, DEF8, DEK, DENND10, DENND4C, DENND6A, DEPDC1, DEPP1, DFFA, DGCR2, DGKE, DGKH, DHDDS, DHX15, DICER1, DIP2B, DIPK2A, DIRAS2, DKC1, DKK1, DLC1, DLD, DLG5,
DMKN, DMPK, DMRT3, DMRTA2, DMXL1, DNAJB12, DNAJB9, DNAJC24, DNAJC3, DNAJC5, DNM1L, DNM2, DNM3, DOCK6, DORIP1, DPP3, DPP8, DPP9, DPPA4, DPYSL2, DRAM1, DSC2, DSEL, DSN1, DST,
DSTYK, DTX3L, DUS4L-BCAP29, DUSP22, DUSP3, DUT, DYNC1LI2, DYNLL2, DYRK1A, DYRK1B, DYRK2, E2F1, E2F3, E2F7, EDC4, EDEM1, EDN1, EDNRA, EEIG1, EFCAB14, EFNA4, EFNB1, EFNB2, EFR3A, EGLN3,
EGR3, EHD4, EIF2AK2, EIF2AK3, EIF2AK4, EIF4E2, EIF4E3, EIF4EBP2, EIF4G2, EIF4H, EIF5, EIF5A2, ELAPOR2, ELF1, ELK3, ELL2, ELMO1, ELMOD2, EMG1, EMSY, ENDOD1, ENG, ENPP4, ENPP5, ENSA,
ENTPD5, EOGT, EP300, EP400, EPAS1, EPB41L1, EPB41L2, EPB41L3, EPB41L5, EPC1, EPC2, EPDR1, EPG5, EPHA4, EPHB4, EPS15, ERAP1, ERBB3, ERBIN, ERC1, ERCC6, EREG, ERGIC1, ERLIN1, ERMP1,
ERP44, ERRFI1, ESR1, ETHE1, ETNK1, ETS1, ETV1, ETV3, ETV5, EXOC5, EYA3, EZH1, EZR, F11R, F3, FADS1, FADS2, FAF2, FAM110C, FAM120A, FAM135A, FAM13A, FAM13B, FAM169A, FAM216A,
FAM219A, FAM222A, FAM222B, FAM234A, FAM43A, FAM47E-STBD1, FAM81A, FANCA, FANCM, FASTK, FASTKD4, FAT3, FAXC, FBN1, FBXL5, FBXO10, FBXO28, FBXO31, FBXO45, FBXO9, FBXW11, FCHO2, FEM1B, FERMT2, FGF2,
FHIP2A, FHIP2B, FICD, FIGN, FILIP1L, FIRRM, FJX1, FKBP9, FKTN, FLOT2, FMNL3, FMR1, FNBP1, FNBP1L, FNBP4, FOS, FOSL1, FOSL2, FOXA1, FOXF1, FOXF2, FOXJ3, FOXK2, FOXP1, FOXQ1,
FOXRED2, FRMD6, FRS2, FRY, FRYL, FRZB, FSCN1, FUCA2, FUT9, FXN, FXR1, FYCO1, FYN, FZD3, FZD4, FZD5, FZD6, G0S2, G3BP1, G3BP2, G6PD, GAB1, GABRA1, GADD45A, GADD45B,
GALC, GALNT13, GALNT4, GAN, GAP43, GAPVD1, GAREM1, GAS1, GASK1B, GATA3, GATAD2B, GATD1, GBF1, GBP3, GCC2, GDA, GFAP, GFRA1, GGA1, GGA2, GID8, GIT2, GLE1, GLRA3, GLRX5,
GLUD1, GMEB1, GMFB, GNAI3, GNAQ, GNB5, GNL3L, GNPNAT1, GNPTAB, GNS, GOLM1, GOLT1B, GOPC, GORASP1, GORASP2, GPAM, GPATCH2, GPATCH8, GPCPD1, GPER1, GPR107, GPR137C, GPR155, GPR161, GPR176,
GPR180, GPRC5A, GPRC5B, GPT2, GRAMD1A, GRAMD1B, GRB10, GRHL1, GRIN2A, GRK2, GRK3, GRSF1, GSE1, GTF3C4, GTPBP10, GUCY1A1, H6PD, HABP4, HACD2, HACD3, HADHA, HADHB, HAUS6, HBP1, HBS1L,
HCCS, HCFC2, HDDC2, HDGF, HEATR5A, HECA, HECTD1, HEG1, HES1, HEY2, HHEX, HIF1A, HIF1AN, HIP1, HIP1R, HIPK3, HIRA, HIVEP2, HK2, HLA-B, HLF, HMBOX1, HMCES, HMGA2, HMGB1,
HMGB3, HNRNPF, HNRNPH1, HNRNPUL1, HOMER1, HOXA1, HOXA3, HOXA5, HOXA6, HOXB3, HOXC11, HOXC8, HOXD1, HPGD, HPRT1, HSD17B11, HSP90AA1, HSP90B1, HSPA13, HSPA8, HTATIP2, HYCC2, IBA57, ICMT, ICOSLG,
IER3IP1, IER5L, IFIT5, IFITM1, IFNAR1, IFNAR2, IFRD2, IGDCC3, IGF1, IGF2, IGF2BP1, IGF2R, IGFBP5, IKBIP, IKBKB, IKZF2, IKZF5, IL1RAP, IL6ST, ILF3, IMPACT, IMPDH1, INHBA, INHBB, INO80,
INPP4A, INSIG1, INTS6L, IPO8, IPO9, IQANK1, IQSEC2, IRAK2, IRF1, IRF2BP2, IRF2BPL, IRF8, IRX4, ISCA1, ITCH, ITGA11, ITGA3, ITGA4, ITGA5, ITGA6, ITGB8, ITPA, ITPK1, ITPKB, ITPR1,
ITPRID2, ITPRIPL2, ITSN1, ITSN2, JADE1, JAG2, JAK1, JAKMIP1, JARID2, JCAD, JMY, JPT2, JTB, KAT6A, KAT7, KATNAL1, KATNBL1, KAZN, KBTBD2, KBTBD6, KBTBD8, KCNC2, KCNJ10, KCTD10, KCTD15,
KCTD20, KDM2A, KDM5B, KDM6B, KHDRBS1, KIAA0319L, KIAA1191, KIAA1217, KIAA1549, KIF13A, KIF14, KIF16B, KIF1A, KIF1B, KIF23, KIF3A, KIF5A, KIF5C, KIT, KLC2, KLF10, KLF11, KLF13, KLF3, KLF4,
KLF6, KLF7, KLHL18, KLHL2, KLHL20, KLHL21, KLHL28, KLHL3, KLHL5, KLLN, KMT2A, KMT2B, KMT2C, KMT2E, KNL1, KPNA1, KPNB1, LAMB2, LAMC1, LAMP1, LAMP2, LAMP3, LAPTM4A, LARP1, LARP1B,
LARP4, LARP4B, LARS1, LASP1, LBR, LCLAT1, LCOR, LCORL, LCP1, LDAF1, LDB3, LDLR, LDLRAD3, LDOC1, LEFTY1, LEPROTL1, LGALSL, LIFR, LIG4, LIMA1, LIMK1, LIN7B, LIPA, LIPG, LIPT1,
LLGL1, LMBR1, LMLN, LMTK2, LNPEP, LNX2, LONP2, LONRF1, LONRF2, LONRF3, LPGAT1, LPIN1, LPP, LRCH1, LRIG1, LRP1, LRP12, LRP6, LRP8, LRPAP1, LRPPRC, LRRC41, LRRC57, LRRC58, LSM14A,
LSM14B, LTAP1, LTBP1, LTBP2, LTBP4, LTO1, LYPLA1, LYRM2, LYRM7, LYSMD2, LYSMD3, LZIC, M6PR, MAB21L1, MACIR, MAF, MAF1, MAFB, MAFF, MAFG, MAGOHB, MAK16, MALT1, MAML1, MAML3,
MAN1C1, MANBAL, MAP1B, MAP2K1, MAP3K1, MAP3K12, MAP3K14, MAP3K2, MAP3K20, MAP3K21, MAP3K3, MAP3K5, MAP3K9, MAP4, MAP4K4, MAP4K5, MAP7, MAPK1, MAPK10, MAPK11, MAPK6, MAPRE1, MAPRE3, MARCHF7, MARK3,
MASTL, MAT2B, MATCAP2, MB21D2, MBD2, MBD4, MBNL1, MBNL3, MBTPS2, MCC, MCL1, MCM7, MCPH1, MDFIC, MDM4, MECP2, MED12L, MED13L, MED14, MED15, MED6, MED7, MED9, MEF2A, MEMO1,
MET, METTL14, METTL4, MEX3D, MFF, MFSD8, MGA, MGAT4A, MGRN1, MICAL2, MICU1, MID1, MID1IP1, MIDEAS, MIDN, MIEF1, MIER1, MIER3, MIGA1, MIGA2, MIMS1, MINDY2, MIOS, MKLN1, MKRN1,
MKRN3, MLEC, MLLT1, MLLT10, MLLT6, MLXIP, MMACHC, MMD, MMGT1, MMP1, MMP14, MMP15, MNT, MOB3A, MPDU1, MPDZ, MPHOSPH9, MPPED2, MPRIP, MRAS, MREG, MRPS25, MS4A1, MSANTD4, MSI2,
MSMO1, MSTO1, MTA2, MTCL1, MTF1, MTHFR, MTMR1, MTMR10, MTMR11, MTMR12, MTMR4, MTMR6, MTMR9, MTPN, MTRFR, MTSS2, MTURN, MTX3, MVK, MXD1, MXI1, MYADM, MYB, MYBL1, MYH10,
MYL12A, MYLIP, MYLK, MYNN, MYO10, MYO9A, MYT1L, NAA30, NAA40, NAA50, NAB1, NABP1, NACC2, NAGA, NAGK, NAP1L1, NAT14, NAV2, NBEA, NBL1, NCAM1, NCAPD2, NCEH1, NCKAP5, NCKIPSD,
NCLN, NCOA1, NCOA3, NDEL1, NDST1, NDUFAF3, NECTIN1, NEDD4L, NEGR1, NETO2, NEU3, NF1, NF2, NFAT5, NFATC2IP, NFE2L1, NFIA, NFIB, NFIC, NFIX, NFYC, NIBAN1, NID1, NIN, NIPA1,
NKAPD1, NKIRAS1, NKX3-2, NME7, NMI, NNT, NOG, NOL10, NOL4L, NOTCH1, NOVA1, NOVA2, NPAS2, NPAT, NPEPL1, NPHP3, NPLOC4, NPNT, NPTN, NPTX1, NPY1R, NR2C2, NR2C2AP, NR2F2, NR3C1,
NRARP, NRBF2, NRBP1, NREP, NRP1, NRP2, NSD2, NSD3, NSG1, NSL1, NT5C2, NT5DC3, NT5E, NTN4, NUCKS1, NUDT10, NUDT8, NUFIP2, NUP35, NUP50, NUP58, NUS1, NXF1, NXPE3, OAS3,
OCRL, OGA, OGT, ONECUT2, ORAI1, ORMDL1, OSBP, OSBPL10, OSBPL11, OSBPL1A, OSR2, OSTF1, OTUD3, OTUD4, OTUD5, P3H1, PABPN1, PACS1, PAFAH1B1, PAFAH1B2, PAGR1, PAICS, PALM, PALS1, PAN3,
PANK2, PANK3, PANX1, PAPOLA, PAQR8, PARD6B, PARP1, PARVA, PATL1, PAX6, PBXIP1, PCGF5, PCMTD1, PCNX1, PCNX3, PCYOX1, PDCD10, PDCD1LG2, PDCD6-AHRR, PDE2A, PDE4B, PDE4D, PDE4DIP, PDGFB, PDGFRA,
PDIA3, PDIK1L, PDK1, PDK4, PDLIM1, PDLIM5, PDRG1, PDS5A, PDSS2, PDZD11, PDZD8, PEA15, PEAK1, PECAM1, PEG10, PEG3, PELI1, PER1, PEX26, PEX5L, PFKFB3, PFN2, PGAP1, PGAP6, PGM2L1,
PGM5, PGP, PGRMC1, PHACTR2, PHACTR4, PHAF1, PHAX, PHB1, PHC3, PHF12, PHF14, PHF20, PHF23, PHF3, PHGDH, PHLDB2, PHLPP2, PHTF2, PI4K2B, PI4KA, PICALM, PIGA, PIGK, PIGS, PIGY,
PIK3CA, PIK3CB, PIK3R1, PIK3R3, PIKFYVE, PINK1, PIP4P1, PITPNA, PKD2, PKDCC, PKIA, PKMYT1, PKN2, PLCB1, PLCL2, PLEKHA3, PLEKHB2, PLEKHF2, PLEKHH1, PLEKHO2, PLLP, PLPBP, PLSCR3, PLSCR4, PLXDC2,
PLXNA2, PLXND1, PMEPA1, PML, PNKD, PNMA1, PNPLA6, PNPO, PNRC1, PNRC2, POC1B-GALNT4, PODXL, POFUT1, POGZ, POLDIP3, POLE4, POLH, POLQ, POLR1F, POLR3H, POP7, POU3F2, PPARG, PPHLN1, PPIB,
PPIG, PPM1B, PPP1CB, PPP1R12A, PPP1R12B, PPP1R14A, PPP1R14C, PPP1R15B, PPP1R16A, PPP1R16B, PPP1R21, PPP1R3B, PPP1R9A, PPP2CA, PPP2R1B, PPP2R5E, PPP3CA, PPP6R1, PPP6R2, PPP6R3, PRAG1, PRDX6, PRELID3B, PREX1, PRKAA1,
PRKAA2, PRKACB, PRKAG2, PRKAR1A, PRKCB, PRKD3, PRNP, PROX1, PRR14L, PRR15, PRRG4, PRUNE2, PSAP, PSD, PSEN1, PSMD12, PSMD9, PSME4, PSMG1, PTEN, PTGES3, PTGFRN, PTP4A1, PTPN1, PTPN14,
PTPN2, PTPN4, PTPN9, PTPRA, PTPRD, PTPRG, PTPRT, PUDP, PUF60, PUM2, PURA, PURB, PXDN, PXK, PXYLP1, PYURF, QDPR, QKI, QSER1, R3HDM1, R3HDM4, RAB10, RAB11A, RAB11FIP2, RAB11FIP4,
RAB11FIP5, RAB12, RAB14, RAB1B, RAB21, RAB30, RAB31, RAB34, RAB3GAP1, RAB40C, RAB5A, RAB5B, RAB8A, RAB8B, RABGAP1, RABGEF1, RAC2, RACGAP1, RAD23B, RAI14, RAI2, RALGPS2, RALY, RAN, RANBP6,
RAP1A, RAP2A, RAP2C, RAPGEF2, RAPGEF5, RASA1, RASD1, RASGEF1A, RASGRF2, RASL11B, RASSF3, RASSF5, RB1, RBAK, RBBP6, RBBP8, RBFOX2, RBM17, RBM20, RBM24, RBM25, RBM33, RBM47, RBM8A, RBMX,
RBMXL1, RBSN, RC3H2, RCC2, RCCD1, RCOR1, RDH11, RDX, RELCH, RER1, REXO1, RFWD3, RFX3, RFX7, RGMA, RHOA, RHOB, RHOT1, RHOT2, RIC8A, RICTOR, RIF1, RIMS4, RLIM, RMND5A,
RND3, RNF103-CHMP3, RNF11, RNF128, RNF141, RNF145, RNF150, RNF152, RNF213, RNF217, RNF24, RNF31, RNF38, RNF41, RNPEPL1, RO60, ROBO1, ROCK2, ROGDI, RORB, RORC, RP2, RPA2, RPF2, RPN1,
RPRD1A, RPRD1B, RPRD2, RPS6KA2, RPS6KA5, RRAGD, RRM2B, RRP1B, RSBN1L, RSRP1, RTCA, RTKN, RTL6, RTL8A, RTN1, RTN3, RTN4, RUBCN, RUFY2, RUNDC1, RUNX1, RUNX1T1, RUNX3, RXRA, RXYLT1,
S1PR1, SACK1D, SACM1L, SACS, SAMD10, SAMD8, SAMTOR, SAR1B, SASH1, SAT1, SATB1, SATB2, SBF2, SBNO1, SC5D, SCAF11, SCAMP2, SCAMP5, SCAP, SCARA3, SCCPDH, SCML2, SCN1A, SCN1B, SCO1,
SCP2, SDC4, SDHAF2, SEC11A, SEC14L1, SEC16A, SEC22A, SEC23B, SEC23IP, SECISBP2L, SEL1L, SEL1L3, SELENOF, SELENOI, SELENOT, SEMA4B, SEMA7A, SEPTIN2, SEPTIN4, SEPTIN9, SERBP1, SERINC3, SERPINE1, SERTAD2, SESN2,
SESN3, SESTD1, SETD5, SETD7, SFMBT1, SFPQ, SFXN5, SGCB, SGK3, SGMS1, SGMS2, SGTB, SH2B3, SH3BGRL2, SH3BP5, SH3PXD2A, SHANK2, SHE, SHOC2, SHTN1, SIGMAR1, SIK1, SIK2, SIKE1, SIN3A,
SIPA1L2, SIRPB1, SIRT7, SIX4, SKI, SKIDA1, SKP1, SLAIN1, SLAIN2, SLC12A2, SLC12A7, SLC16A10, SLC16A14, SLC17A7, SLC1A2, SLC1A3, SLC1A4, SLC22A5, SLC24A3, SLC25A12, SLC25A23, SLC25A32, SLC25A36, SLC25A44, SLC25A46,
SLC29A2, SLC2A1, SLC2A3, SLC2A4RG, SLC30A10, SLC35D1, SLC35F1, SLC36A1, SLC38A1, SLC38A2, SLC39A10, SLC40A1, SLC41A1, SLC41A3, SLC43A2, SLC44A1, SLC46A1, SLC4A7, SLC5A3, SLC60A2, SLC6A6, SLC6A8, SLC71A1, SLC7A1, SLC7A11,
SLC7A2, SLC7A5, SLC8A1, SLC9A2, SLF2, SLMAP, SLTM, SLX9, SMAD2, SMAD4, SMAD5, SMAD7, SMARCAD1, SMARCD1, SMARCD2, SMCHD1, SMCR8, SMG1, SMIM13, SMOC1, SMOC2, SMS, SMURF1, SMURF2, SMYD2,
SNAP91, SNAPIN, SNCA, SNIP1, SNN, SNRPD1, SNTB1, SNTB2, SNX10, SNX16, SNX22, SNX5, SNX6, SOBP, SOCS5, SOCS6, SOD2, SON, SOS1, SOS2, SOWAHC, SOX12, SOX4, SOX5, SP1,
SPARCL1, SPART, SPATA2, SPECC1L, SPHK2, SPIN1, SPIN4, SPIRE1, SPOCK1, SPOPL, SPRY4, SPTBN1, SPTSSB, SPTY2D1, SRF, SRP54, SRPK1, SRPK2, SRPX, SRSF11, SRSF2, SRSF3, SRSF7, SRSF8, SRXN1,
SSH1, SSH2, SSU72, ST3GAL3, ST3GAL6, STAG1, STARD10, STARD13, STARD7, STAT3, STAU1, STBD1, STC1, STC2, STIM2, STIMATE, STK11, STK17B, STK35, STK38, STK38L, STK4, STOM, STON2, STRN3,
STX12, STX16, STX16-NPEPL1, STX3, STX4, STX6, STX7, STYX, SUB1, SUGP2, SULF1, SUMF1, SUMF2, SUMO1, SUN2, SURF4, SVIL, SWSAP1, SYAP1, SYBU, SYDE1, SYN2, SYNJ1, SYNM, SYT1,
SYT13, SYT16, SYT4, SZRD1, TACC1, TAF5L, TAGLN2, TANC1, TAOK1, TASOR, TAX1BP1, TBC1D13, TBC1D14, TBC1D2B, TBC1D8, TBC1D9, TBCEL, TBL1X, TBL1XR1, TBPL1, TBX19, TBX3, TCEA1, TCF4, TCF7L1,
TCIM, TEAD1, TEK, TENM3, TENT2, TENT5A, TENT5B, TENT5C, TERF2, TERF2IP, TES, TET2, TET3, TEX2, TEX261, TFAP2C, TFB1M, TFDP2, TGFB1I1, TGFBR1, TGFBR2, TGFBRAP1, TGIF1, TGIF2, TGOLN2,
THAP1, THOP1, THRA, THSD4, THUMPD3, TIGAR, TIGD5, TIMM23, TIMP2, TIPRL, TJP2, TLCD4, TLR7, TM2D2, TMBIM1, TMBIM6, TMCC1, TMED10, TMED7, TMEM109, TMEM127, TMEM151B, TMEM167B, TMEM168, TMEM170A,
TMEM170B, TMEM183A, TMEM185B, TMEM245, TMEM250, TMEM254, TMEM256-PLSCR3, TMEM43, TMEM47, TMEM50A, TMEM50B, TMEM54, TMEM63B, TMEM64, TMEM87B, TMEM9, TMEM9B, TMF1, TMOD2, TMOD3, TMPPE, TMSB10, TMSB4X, TMX3, TNFAIP1,
TNFRSF10B, TNFRSF10D, TNFRSF19, TNFRSF21, TNFRSF8, TNFSF10, TNFSF11, TNIP2, TNKS, TNNT2, TNPO1, TNRC6A, TNRC6B, TNRC6C, TOB2, TOGARAM1, TOLLIP, TOM1L1, TOM1L2, TOMM70, TOPORS, TP53INP1, TP53RK, TPP1, TPRG1L,
TRAK1, TRAK2, TRAM1, TRAPPC10, TRAPPC4, TRERF1, TRIB1, TRIM11, TRIM2, TRIM23, TRIM3, TRIM37, TRIM4, TRIM59, TRIM6, TRIO, TRIOBP, TRIP10, TROAP, TRPC3, TSC1, TSC22D1, TSG101, TSHZ1, TSKU,
TSPAN3, TSPAN9, TSPYL2, TTC14, TTN, TTYH3, TUBB4A, TUBB4B, TUBB6, TUBE1, TUBGCP4, TUBGCP5, TULP4, TUT4, TVP23B, TWF1, TXNDC9, TXNIP, TYW1, TYW1B, U2SURP, UBAP2L, UBB, UBC, UBE2D1,
UBE2D2, UBE2D3, UBE2G1, UBE2G2, UBE2I, UBE2K, UBE2W, UBE3A, UBE3B, UBE4A, UBE4B, UBN2, UBQLN1, UBR1, UBR3, UBR5, UBR7, UBXN2A, UBXN2B, UEVLD, UGCG, UGGT1, UGT8, UHMK1, ULK2,
UNC119B, UNC45B, UQCR11, UQCRB, USB1, USF3, USP13, USP2, USP28, USP3, USP31, USP32, USP33, USP37, USP38, USP47, USP48, USP6, USP9X, VAMP1, VAMP3, VAMP4, VANGL1, VAV2, VCF1,
VCP, VCPIP1, VCPKMT, VGLL4, VHL, VLDLR, VMP1, VOPP1, VPS13C, VPS13D, VPS37A, VPS37B, VPS37C, VTI1B, VWA1, WASL, WBP4, WDFY3, WDR1, WDR11, WDR20, WDR33, WDR36, WDR47, WDR59,
WDR82, WEE1, WIPF2, WNK1, WNK3, WRN, WRNIP1, WSB1, WWP1, XBP1, XPO4, XPO7, XRN1, XTBD1, XXYLT1, YES1, YIPF4, YIPF5, YME1L1, YPEL3, YTHDF2, YWHAB, YWHAG, YWHAH, YY1,
ZBED3, ZBED4, ZBTB11, ZBTB16, ZBTB18, ZBTB20, ZBTB33, ZBTB35, ZBTB37, ZBTB38, ZBTB4, ZBTB41, ZBTB47, ZBTB5, ZBTB7A, ZBTB7B, ZBTB8A, ZC3H12C, ZC3H14, ZC3HAV1L, ZCCHC14, ZCCHC2, ZCCHC24, ZDHHC1, ZDHHC23,
ZDHHC6, ZDHHC7, ZDHHC9, ZEB1, ZEB2, ZFAND5, ZFHX3, ZFP91, ZFPM2, ZFYVE21, ZFYVE26, ZFYVE9, ZHX1, ZHX2, ZIC5, ZMAT3, ZNF107, ZNF12, ZNF134, ZNF148, ZNF2, ZNF202, ZNF217, ZNF236, ZNF24,
ZNF25, ZNF250, ZNF264, ZNF274, ZNF275, ZNF282, ZNF3, ZNF317, ZNF337, ZNF33B, ZNF367, ZNF417, ZNF441, ZNF445, ZNF451, ZNF507, ZNF512B, ZNF526, ZNF529, ZNF543, ZNF567, ZNF587, ZNF594, ZNF622, ZNF652,
ZNF678, ZNF696, ZNF704, ZNF711, ZNF714, ZNF721, ZNF738, ZNF747, ZNF791, ZNF800, ZNF827, ZNFX1, ZNHIT1, ZNHIT6, ZNRF3, ZSCAN25, ZXDB, ZYG11B
